GO term: four-way junction helicase activity
Species: Drosophila melanogaster
Database: Gene Ontology annotations
Description: Unwinding a DNA helix of DNA containing four-way junctions, including Holliday junctions, driven by ATP hydrolysis.
Identifier: GO:0009378
Synonyms: ATP-dependent four-way junction DNA helicase activity; ATP-dependent four-way junction helicase activity
Parent terms: is a DNA helicase activity
Aspect: molecular function
Evidence codes: IBA biological aspect of ancestor; IDA direct assay

Genes annotated directly (1):
- Marcal1 (Marcal1): enables, IDA PMID:24866343; IBA

Genes annotated directly: enables, IBA (4):
- RecQ4 (RecQ4 helicase)
- Blm (Bloom syndrome helicase)
- RecQ5 (RecQ5 helicase)
- Fancm (Fanconi anemia group M helicase)
